rhodopsin biosynthetic process (GO:0016063)
Drosophila melanogaster, FlyEnrichr library GO Biological Process GeneRIF Predicted zscore

Set type: genes predicted for the term from their co-expression with genes already linked to it

Genes (95):
- norpA (no receptor potential A)
- Appl (beta amyloid protein precursor-like)
- Pcf11 (Pcf11 cleavage and polyadenylation factor subunit)
- Syt1 (Synaptotagmin 1)
- ltl (larval translucida)
- Ggamma1 (G protein gamma subunit 1)
- Schip1 (Schwannomin interacting protein 1)
- fwe (flower)
- inaE (inactivation no afterpotential E)
- nSyb (neuronal Synaptobrevin)
- trpl (transient receptor potential-like)
- anchor (anchor)
- Sidpn (similar to Deadpan)
- Sxl (Sex lethal)
- wnd (wallenda)
- bdl (borderless)
- Lrrk (Leucine-rich repeat kinase)
- ninaE (neither inactivation nor afterpotential E)
- Pdh (Photoreceptor dehydrogenase)
- ths (thisbe)
- Rh5 (Rhodopsin 5)
- Actbeta (Activin-beta)
- comt (comatose)
- Rab3 (Rab3)
- repo (reversed polarity)
- Mob2 (Mob2)
- Cow (Carrier of Wingless)
- Pph13 (PvuII-PstI homology 13)
- dlg1 (discs large 1)
- unc-13 (unc-13)
- Tusp (tusp)
- aPKC (atypical protein kinase C)
- Pkn (Protein kinase N)
- chp (chaoptin)
- t (tan)
- Zyx (Zyxin)
- retinin (retinin)
- Ace (Acetylcholine esterase)
- bchs (blue cheese)
- 5-HT2B (5-hydroxytryptamine (serotonin) receptor 2B)
- Rtnl1 (Reticulon-like1)
- Oamb (Octopamine receptor in mushroom bodies)
- cpx (complexin)
- Syn (Synapsin)
- gl (glass)
- dsb (debris buster)
- Cds (CDP-diacylglycerol synthase)
- rg (rugose)
- Fbxl4 (F box and leucine-rich-repeat gene 4)
- Pur-alpha (Purine-rich binding protein-alpha)
- Ephrin (ephrin)
- lap (like-AP180)
- Lar (Leukocyte-antigen-related-like)
- Kap3 (Kinesin associated protein 3)
- per (period)
- Syt4 (Synaptotagmin 4)
- Nlg2 (Neuroligin 2)
- RhoGAPp190 (Rho GTPase activating protein p190)
- Aplip1 (APPL-interacting protein 1)
- futsch (futsch)
- rdgB (retinal degeneration B)
- CaMKII (Calcium/calmodulin-dependent protein kinase II)
- Hs3st-A (Heparan sulfate 3-O sulfotransferase-A)
- trp (transient receptor potential)
- stops (slow termination of phototransduction)
- Cadps (Calcium-dependent secretion activator)
- inaD (inactivation no afterpotential D)
- List (Lithium-inducible SLC6 transporter)
- eys (eyes shut)
- tsl (torso-like)
- Eph (Eph receptor tyrosine kinase)
- Dfd (Deformed)
- wit (wishful thinking)
- fred (friend of echinoid)
- Shal (Shaker cognate l)
- ewg (erect wing)
- Sik2 (Salt-inducible kinase 2)
- ninaB (neither inactivation nor afterpotential B)
- stmA (stambha A)
- Nep3 (Neprilysin 3)
- Nrx-1 (Neurexin 1)
- CarT (Carcinine transporter)
- Plc21C (Phospholipase C at 21C)
- rut (rutabaga)
- sdt (stardust)
- CASK (CASK)
- Culd (CUB and LDLa domain)
- shi (shibire)
- Galphaq (G protein alpha subunit q)
- nwk (nervous wreck)
- chn (charlatan)
- Arr2 (Arrestin 2)
- mGluR (metabotropic Glutamate Receptor)
- ninaC (neither inactivation nor afterpotential C)
- unc-104 (uncoordinated-104)
